Antley-Bixler syndrome without disordered steroidogenesis
Homo sapiens, Rat Genome Database disease ontology annotations

An Antley-Bixler syndrome that has material basis in heterozygous mutation in a fibroblast growth factor receptor gene, FGFR2, on chromosome 10q26 and is an exclusively skeletal form of Antley-Bixler syndrome.

Identifier: DOID:0081290
Synonyms: ABS2; Antley-Bixler syndrome without genital anomalies or disordered steroidogenesis
Parent terms: is a autosomal dominant disease; is a Antley-Bixler syndrome
Evidence codes: IAGP association of genotype and phenotype

Genes annotated directly (2):
- POR (cytochrome p450 oxidoreductase): IAGP from ClinVar PMID:18230729; IAGP from ClinVar PMID:25741868
- FGFR2 (fibroblast growth factor receptor 2): IAGP from OMIM; IAGP from ClinVar PMID:10067911; IAGP from ClinVar PMID:10394936; 5 more
